Kinase: RPS6KB2 (ribosomal protein S6 kinase B2)
Species: Homo sapiens
Database: KEA3, PhosD.All library
Content: substrates predicted by PhosD

Predicted substrates (70):
- AKT1 (AKT serine/threonine kinase 1)
- ARAF (A-Raf proto-oncogene, serine/threonine kinase)
- AURKA (aurora kinase A)
- BRAF (B-Raf proto-oncogene, serine/threonine kinase)
- BTK (Bruton tyrosine kinase)
- CAMK2B (calcium/calmodulin dependent protein kinase II beta)
- CAMKK2 (calcium/calmodulin dependent protein kinase kinase 2)
- CDK16 (cyclin dependent kinase 16)
- CHUK (component of inhibitor of nuclear factor kappa B kinase complex)
- CRYAA (crystallin alpha A)
- CRYAB (crystallin alpha B)
- CSK (C-terminal Src kinase)
- CUL3 (cullin 3)
- CUL5 (cullin 5)
- DYRK1A (dual specificity tyrosine phosphorylation regulated kinase 1A)
- DYRK1B (dual specificity tyrosine phosphorylation regulated kinase 1B)
- EEF2K (eukaryotic elongation factor 2 kinase)
- EGFR (epidermal growth factor receptor)
- EIF3A (eukaryotic translation initiation factor 3 subunit A)
- ETS1 (ETS proto-oncogene 1, transcription factor)
- ETS2 (ETS proto-oncogene 2, transcription factor)
- GNA12 (G protein subunit alpha 12)
- GNA13 (G protein subunit alpha 13)
- GRK2 (G protein-coupled receptor kinase 2)
- GSK3A (glycogen synthase kinase 3 alpha)
- GSK3B (glycogen synthase kinase 3 beta)
- HSF1 (heat shock transcription factor 1)
- HSPB1 (heat shock protein family B (small) member 1)
- HSPB8 (heat shock protein family B (small) member 8)
- IKBKB (inhibitor of nuclear factor kappa B kinase subunit beta)
- ILK (integrin linked kinase)
- IRF2 (interferon regulatory factor 2)
- LCK (LCK proto-oncogene, Src family tyrosine kinase)
- LIMK1 (LIM domain kinase 1)
- LRRK2 (leucine rich repeat kinase 2)
- LYN (LYN proto-oncogene, Src family tyrosine kinase)
- MAP3K3 (mitogen-activated protein kinase kinase kinase 3)
- MAP3K5 (mitogen-activated protein kinase kinase kinase 5)
- MAP3K7 (mitogen-activated protein kinase kinase kinase 7)
- MAPK1 (mitogen-activated protein kinase 1)
- MAPK3 (mitogen-activated protein kinase 3)
- MAPK7 (mitogen-activated protein kinase 7)
- MAPKAPK2 (MAPK activated protein kinase 2)
- MAPKAPK3 (MAPK activated protein kinase 3)
- MAPKAPK5 (MAPK activated protein kinase 5)
- MTOR (mechanistic target of rapamycin kinase)
- PASK (PAS domain containing serine/threonine kinase)
- PAX5 (paired box 5)
- PDPK1 (3-phosphoinositide dependent protein kinase 1)
- PRKACB (protein kinase cAMP-activated catalytic subunit beta)
- PRKACG (protein kinase cAMP-activated catalytic subunit gamma)
- PRKCA (protein kinase C alpha)
- PRKCB (protein kinase C beta)
- PRKCD (protein kinase C delta)
- PRKCE (protein kinase C epsilon)
- PRKD1 (protein kinase D1)
- PRKDC (protein kinase, DNA-activated, catalytic subunit)
- PSMD6 (proteasome 26S subunit, non-ATPase 6)
- RAF1 (Raf-1 proto-oncogene, serine/threonine kinase)
- RPA2 (replication protein A2)
- RPS6KA5 (ribosomal protein S6 kinase A5)
- RPS6KC1 (ribosomal protein S6 kinase C1)
- SIK1 (salt inducible kinase 1)
- SPI1 (Spi-1 proto-oncogene)
- SRC (SRC proto-oncogene, non-receptor tyrosine kinase)
- SRPK1 (SRSF protein kinase 1)
- STK11 (serine/threonine kinase 11)
- SYK (spleen associated tyrosine kinase)
- TEC (tec protein tyrosine kinase)
- TP73 (tumor protein p73)
